Gene list: PMC7843016-pone.0246106.s007.docx-1-Ani Up TSA Down
Species: Homo sapiens
Database: Enrichr library Rummagene signatures
Study: PMC7843016
Set type: gene sets mined from supplementary tables of open-access papers
Resource: https://rummagene.com/

Labelled up (18):
- LY6G5C (lymphocyte antigen 6 family member G5C)
- MAN1A1 (mannosidase alpha class 1A member 1)
- MRC2 (mannose receptor C-type 2)
- FJX1 (four-jointed box kinase 1)
- NUAK1 (NUAK family kinase 1)
- ZFX (zinc finger protein X-linked)
- PRDM10 (PR/SET domain 10)
- EGR3 (early growth response 3)
- ZFP30 (ZFP30 zinc finger protein)
- GAREM1 (GRB2 associated regulator of MAPK1 subtype 1)
- IRX5 (iroquois homeobox 5)
- HLCS (holocarboxylase synthetase)
- CTBS (chitobiase)
- RASGRP1 (RAS guanyl releasing protein 1)
- SLC6A14 (solute carrier family 6 member 14)
- ATG3 (autophagy related 3)
- KITLG (KIT ligand)
- CXCL12 (C-X-C motif chemokine ligand 12)
